# PKNOX1 (PBX/knotted 1 homeobox 1)

Organism: Homo sapiens
Source: ChEA3 tissue library, osteoblast
Content: genes co-expressed with the factor in samples of this tissue

Co-expressed genes (300):
KATNAL1, LRCH1, EIF4E, CRACR2A, SLC35D4, CRPPA, NOCT, TBC1D1, HBS1L, STPG1, GNAI3, APC, ZNF215, INTS13, SMS, GNE, MIMS1, GIPR, EPHB1, SPRYD7, TFR2, GJC1, ZNF440, BMS1, VDAC1,
LCLAT1, ANO7, COX20, R3HCC1L, NEFM, DTNA, TCAF2, CCDC43, RP11-381O7.3, CASQ1, PDK1, FAM219A, DNAJB5, SYTL2, GFOD1, SUSD5, SMTN, SORD, TESPA1, MTRF1L, SDE2, VIRMA, RPS6KA6, FGF1, TLK2,
MCF2L, CRLF3, PNOC, MYOM3, TTC7B, ABAT, CYB5R4, ARK2C, ADAMTS4, TFRC, NAPG, ETS1, RPL23AP87, NUP58, MYORG, GLTP, GRK3, IL21R, SGTB, FAM47E-STBD1, SYN3, ULBP3, SHISAL2B, POLR3F, PSMD12,
CCSAP, C8orf34, HLA-L, FERRY3, SEC23B, PFKP, GNL2, LPO, LRRFIP1, SETD3, RFLNB, EYA3, ARHGEF9, NRIP3, SPDL1, SLC15A1, SYAP1, CSHL1, HHLA1, SHC4, CCL26, CCL28, FRYL, TMPRSS2, GPR157,
CHST11, CORO1C, ADGRG1, XRCC2, MSANTD3, MYCT1, SLC30A3, TRPV5, CDH2, ELOVL6, KALRN, TAX1BP3, DOCK10, DIAPH3, OR52E2, OR10W1, GPR155, SYTL3, KIAA1549L, RARS1, ZNF724, MAP7D2, KCNA7, E2F7, NEFH,
DUX4L18, KIAA0586, DMRTB1, RAD9B, SLC25A16, PYGM, XYLB, SHANK1, ADGRF1, ZNF85, DPYSL4, PTPN3, ABCA13, ADAM28, ASL, MFAP3L, GYS1, UTS2B, ACOT11, CECR7, NRXN2, BRI3BP, TPRXL, JMJD6, ACBD3,
ASB2, UBA6, GALNTL6, SLC22A12, RTCA, FAM153CP, MLANA, ESYT3, ZNF654, KCNV1, ZNF829, ABCB10P3, ARHGAP44, PERM1, SLC8A3, MED17, MSH3, ZPR1, PTPN5, TPD52, SLC8A1, CHML, HSPA4, DNTTIP2, MTRFR,
DNAH12, TMEM106A, CABP5, OPN1SW, VTI1A, CGB7, ZNF788P, ZNF850, ESR2, CHP2, SLC2A13, CIMIP2B, AC093166.3, RAB3B, ACTR3B, TFCP2L1, MYEOV, HUS1, PGK1, PLAUR, SLC4A1AP, PLA2G4D, ZNF681, COL22A1, NRXN3,
CNTN1, CDKL5, DOK5, MEF2C, HDIP1, CEP78, NMNAT2, STBD1, CD2AP, ACSL4, CTD-2311M21.2, ZNF519, POU5F1, UHMK1, NEDD1, LIMS1, CCND1, TBC1D22A, PACSIN2, OR11G2, ETV3, APOA4, REXO1L6P, PEDS1, AC008268.2,
EFCAB3, RNGTT, DCAF8L1, AFG2A, CPPED1, RPEP1, AK4, ZNF726, ZNF93, RP2, FLNC, WFDC1, RP11-44F14.1, RBBP9, GPR183, IFNL4, MGAM, PRELID2, AC093642.5, STK31, SPMIP5, UFM1, DARS1, CCR8, SLC35E1,
MTAP, LRRC8C, SUPT20HL1, TH, ZFR2, BRCA2, SERPINE1, ZPLD1, RP11-599B13.9, KMO, ANXA6, KTN1, SUGT1, CDH8, TRIM10, SIGLEC15, PAGE4, RP11-520H14.1, OR4D10, OR52A4P, RHBDL2, CES1P2, ADTRP, PPP2R2C, RBM3,
PKHD1L1, CFAP20DC, FABP5P5, MYOCD, LAMB4, ALDOC, ZNF675, SPMAP2, PI4K2B, RP11-379P1.4, GPR6, COQ10B, CXCR3, CEP152, MOB4, ENPP7P1, METTL2B, PATE2, GOLGA4, AC006499.6, LCN1, BCL2L14, OR4D6, BLOC1S6, OACYLP
